Organism: Danio rerio
Source: Gene Ontology annotations
Aspect: biological process
Evidence codes: IBA biological aspect of ancestor

Genes annotated directly (2):
- nudt3b (nudix (nucleoside diphosphate linked moiety X)-type motif 3b): involved in, IBA
- nudt4a (nudix (nucleoside diphosphate linked moiety X)-type motif 4a): involved in, IBA

GO term: diadenosine hexaphosphate catabolic process
The chemical reactions and pathways resulting in the breakdown of diadenosine hexaphosphate.
Identifier: GO:1901909
Synonyms: diadenosine hexaphosphate catabolism; diadenosyl hexaphosphate breakdown; diadenosyl hexaphosphate catabolic process; diadenosyl hexaphosphate catabolism; diadenosyl hexaphosphate degradation
Parent terms: is a diadenosine polyphosphate catabolic process
